Cell type: Rod photoreceptor cells, Retina
Species: Homo sapiens
Database: singleCellBase
Papers: Molecular characterization of foveal versus peripheral human retina by single-cell RNA sequencing
Tissue: Retina

Markers, PMID 31075224 (2):
- NRL (neural retina leucine zipper)
- RHO (rhodopsin)
